Disease: reticulate acropigmentation of Kitamura
Species: Xenopus laevis
Database: Alliance of Genome Resources disease annotations
Description: A pigmentation disease characterized by lesions that initially arise as letiginous, hyperpigmented macules in a reticular pattern on the dorsal aspect of the hands and feet. Over time, lesions may spread proximally and may darken; palmoplantar pitting and dermatoglyphic disruption may also be present.
Identifier: DOID:0060258
Synonyms: Acropigmentatio Reticularis; Kitamura Reticulate Acropigmentation; RAK; RAPK; Reticulate Pigmentation of Kitamura; RPK
Parent terms: is a Dowling-Degos disease
Evidence codes: IEA electronic annotation

Associated genes (2):
- adam10.S (ADAM metallopeptidase domain 10 S homeolog): implicated via orthology, IEA based on ADAM10 (Hsa)
- adam10.L (ADAM metallopeptidase domain 10 L homeolog): implicated via orthology, IEA based on ADAM10 (Hsa)
